Organism: Homo sapiens
Source: Harmonizome dataset JASPAR Predicted Human Transcription Factor Targets 2025
Set type: transcription factor
Association: target gene-transcription factor associations predicted using known transcription factor binding site motifs
Measurement: association by computational motif search

Genes (2499):
ZNF430, H4C15, TLCD3B, H3C7, OR8U1, OR11H4, CRLF2, MTO1, CGAS, OR2L3, ASDURF, RB1CC1, PPP1R15A, USP14, UGT2B10, GYPE, GALNTL5, TTC1, TMPRSS11F, HTR1F, OR2L2, API5, CTSC, CR2, SLC9A1,
DRC2, ZNF546, CD160, TCTN2, PRR23D2, TRIM15, CLDN23, TMEM212, CDC73, OPN1MW3, CD200R1, EPYC, WFDC11, ANTXR2, MLST8, SDHAF1, SERPINE3, DEFB134, GPR15, DUS2, PPP4R4, MBNL2, FUNDC2, DRICH1, PLN,
COX16, TMLHE, ADAM21, SYNJ2BP, OR8H2, PRR20E, GLYAT, BCL6, OR4P4, CSN1S1, NSUN6, ARL5B, OR8K3, OR56B1, SPTA1, P2RY12, ABCA6, COL5A2, OR2L5, COQ10A, SMIM19, YY2, MED21, OR10G8, ST3GAL4,
ARL4D, LONP2, PDHA2, CLEC1A, IFNG, SYNJ2BP-COX16, SSU72L6, GSTA5, ERICH2, OR9H1, PCDHA11, DSCAM, RNASE9, H2AC11, OR4K14, UGT2B7, SOSTDC1, UGT2A1, PCDHB5, IL17F, MEI4, OR4C16, VN1R1, OR1L8, SLCO1B3,
MCTS1, SLC26A7, SLC39A10, PKD1L2, SPATS2L, TENT2, EXOSC8, CDH18, KRTAP20-4, INTS6L, RNF114, NPVF, SPRR2E, LRRC31, OR1R1, DEFB105A, RANGRF, GJE1, XPOT, CLCA1, ABCA10, PTRH2, CYP4X1, TSHB, CLDN10,
VN1R5, MPZ, OR2B3, FPGT-TNNI3K, HMSD, DLC1, OR6C68, SLCO1B1, IDS, PCDHB11, OR6C6, ZNF136, PIK3C2G, NDRG1, PRAMEF1, PRAMEF2, TRIM51G, SELENOP, CARD6, SNX31, LRRC37A3, MGAT4C, SMIM10, ZNF484, PCDHB15,
MSR1, MAT2B, IGFL4, OR5W2, KLHL15, OR5K4, RAB40A, LINC02762, CYP7A1, OR6C3, DAB2, CD163, DYNAP, HLA-DQB2, ZNF561, OR4K15, SPDYE8, HSD3B2, OR2T10, BAAT, CST8, GUCY2D, RPGRIP1, TMEM98, CEP97,
OR11H1, ECSIT, TMIGD3, CXCR1, ARMH3, MRPL37, ZDHHC4, DCAF8L2, OR11H12, PGLYRP2, LRRC30, CXXC4, ECM1, YIPF4, MORC1, PEX11G, SF3B2, NFKB2, ZNF713, TGFBR3, KRTAP22-2, HLA-DQA2, SLU7, TRIM43, SLC18A1,
OR1Q1, OR2A14, CNNM1, TRIM50, IFNA21, DEFB131B, H2BC4, MRPS30, PCDHB7, FCRL4, KLRK1, LY6G6F, DEFB131A, PAFAH1B1, IFNA16, GPR65, TCEAL2, HTN1, KLHL41, KDM4F, MLPH, NBPF19, MAP2K5-DT, CASP5, RPL35A,
KRTAP2-3, CSGALNACT2, DEFB109B, FBN2, TLR6, CYP4Z1, SLC22A9, GABRA1, OR5B3, KLRF1, PMEL, OR6C76, SH3BP5, PCDHA13, GYPB, TBC1D32, OR1S1, MBD3L4, OR4K2, FAM153A, LMO3, OR5L1, STPG2, ABCA9, DYRK1A,
LRRK2, PCDHA6, NUDT4B, FBXL5, ZBED11, PTHLH, ARTN, CAPNS2, FAM47B, ING3, OR8K5, MED6, OR11H7, OR5K3, HNRNPCL4, SCPPPQ1, VN1R2, EIF2S3B, PFDN4, IMPG1, FGB, S100PBP, COPS5, CWC27, H3-3A,
CLRN3, TRIM49D2, OR5L2, SERPINI2, PCDHA9, WWTR1, CARD18, ZCCHC10, OR52D1, PCDHA1, ZBTB10, CCDC60, OR4K17, IFNA1, LPA, LIPI, TARP, BCO2, OR5M9, ZYG11A, GARIN6, OR4A15, DCN, DHRS9, ENAM,
POLR1B, ZNF451, CYLC1, QPCT, OR2T12, HTR3B, ANO3, NUBPL, ALG13, SNX12, TSPAN3, TAX1BP1, OR14C36, SCG2, ZIM3, CD5, ULBP2, TECRL, ZNF500, TM6SF1, RYR1, CTRC, PSMA6, OR13A1, MYADML2,
EXO5, NT5C1B-RDH14, TRIM43B, DTX2, EIF4A2, OR6Y1, VPS72, INSIG2, IAPP, ZNF705A, CARHSP1, ACE2, FXN, ALOX15B, KDSR-DT, IFIT3, CASP8, FRRS1, ARHGAP8, DPPA2, FOXR1, FKBP6, RORA, OR2T3, ZCCHC13,
ALAD, WBP11, DNAAF4, PP2D1, LURAP1L, C8A, IRF2-DT, MBD3L2B, RERGL, PABPC3, PRAMEF8, KRTAP6-3, OR3A1, CA13, RHOJ, FAM156B, NMUR2, TJAP1, LEKR1, UBAP1L, FBXO38, STAT4, IFIT5, DEFB104B, CYTIP,
ASCL3, ACSS3, TLR1, SLC25A46, NR2C2, OR4Q3, CNIH1, UNC5D, OR2G6, EYS, CDH12, RIMBP2, PLEKHS1, CFHR4, ARHGEF26, TP63, PRL, ZNF24, MSTN, DKK4, CRYAB, FMC1-LUC7L2, LAIR2, OR4C11, FAM227B,
PRRG4, ZNG1F, PRAMEF7, ADGRL2, HTN3, TMEM71, NELL2, ZFP42, TMPRSS11A, CD1E, OR1B1, PGBD1, OR2K2, ZNG1B, ANKEF1, NME9, OR10G7, SLC38A3, F13B, VSTM1, UHMK1, FCRL5, GID8, ZFAND2B, ADH7,
RFC3, CPNE2, ATAD1, UPK1B, ZNF664, CCL18, PCDHA2, GPR22, EYA4, TTC29, SAMSN1, C1D, OSTN, RGS5, MGP, PLEKHG7, SPATS1, GOLT1A, OOSP2, UBE2E3, LY6S-AS1, ZNF92, TIMD4, TMPRSS11E, RBAK-RBAKDN,
SUCNR1, SCYGR1, GPRC6A, HSFY1, PLPPR5, TMEM242, ATP11C, BTN3A3, ANXA10, ZNF22, FPR1, IYD, SELENOT, OR51L1, MON1B, PARP8, ZNF618, ZSCAN5C, PDPN, ABCB1, UGT2B15, MRAS, ZNF585A, AKAP17A, FCRLB,
SSU72L3, TCP11, IRF1, ARL13A, SLC10A5, PALLD, E2F4, OR6C65, DEFB112, LRRC2, ARSG, EFCAB3, GUCA1ANB-GUCA1A, TNFSF18, TCN1, FMO4, FETUB, ACY1, FAM47C, PCDH18, CMC4, DMAC1, OR4C15, PRIM2, FAM229B,
OR13G1, RIT2, OR4N4, OR4N4C, OR5T2, MAGEA8, FRMD7, ARHGAP11A-SCG5, FGF14, HIVEP2, DKK2, VSIG1, TRPC1, OR8J1, ZNF532, MED12, GMNN, NXPE2, RNLS, UGT2A2, SLAMF7, DEFB126, TAFA4, DEUP1, HOXA2,
SMIM18, B3GNT6, ANKRD22, HEPH, UBASH3A, C1QTNF3, KRTAP4-3, MAPRE2, TBC1D31, KRTAP23-1, OR2T33, TFEC, AGR2, COBLL1, NOX3, DDX18, TDRD7, BMP2, PLAC8, MYRFL, SLC45A2, HIGD1C, CNGB3, TTR, ATG10,
CSTL1, CCR2, OR5H6, ARHGEF9, CRB1, NLRP12, SLC39A13-AS1, MS4A12, GSDMB, KCTD15, SFI1, OR4F29, OR4F21, OR4F16, LDLR, NCMAP, FOS, MAGEB10, EIF3C, SPINT1, IFNA7, TMEM94, COX7A2, RNF138, ARMCX5-GPRASP2,
SOCS4, UFC1, BDH1, OR2G3, RFC5, KANSL1, MPV17L, EXTL3, LECT2, GLRA3, GALNTL6, HSFY2, ZNF587, VRK1, MAGEB3, SMUG1, LSM6, NOSTRIN, CCNT2, HINT3, OR51Q1, RPL11, TXNDC8, FANCD2, OR4D9,
UTP14A, TMEM214, GIPC3, LRFN3, OR5AP2, PAQR9, U2SURP, CRISP1, IFNL1, DIS3L, GABRA2, TMPRSS4, ZNF474, ZNF475, IFNA5, PARP11, MAGIX, ZNF114, LUM, WNT16, KISS1R, TRIM59, KRTAP19-4, HBB, PPT1,
CRISP3, ZNF596, UGT2B28, OR1N2, TAF11L12, SERPINB6, TRPC7, RSL24D1, CPLANE1, FGF12, CHGA, NNT, MRPL47, NDUFB5, ANGPTL1, IFNA17, FAM3D, KRTAP3-2, CYLC2, TRIM74, OR4B1, MMP27, BMX, CLPSL2, MRPL30,
PHEX, CLEC4G, OR2M5, MS4A4A, IL21, IDO2, OR9Q1, OR8B12, TRIP4, PCLAF, GLMN, PKD1L3, OR12D1, CT47C1, SLC2A2, KRTAP19-8, PCDHGA7, PPFIBP1, OR4S2, KLRC2, TAF11L11, RSPH14, RAB36, KRT28, MMRN1,
OR4A5, DEFB107B, CA1, CPE, KCTD6, HSFX3, DNTT, CCDC39, PCSK1, FAM135A, MICAL1, OR4N5, CEP290, BCL2L15, OR14A16, EVI2B, TRIM13, AGPAT4, CAPN7, SEC11C, GOLPH3L, TMPRSS11D, DET1, N4BP1, MINAR1,
RSPH4A, CCNB1IP1, AMPD1, GKN2, CFHR3, SRI, TMEM178A, CTNNB1, AKR1B15, IL20RB, KLRC4, SPATA17, YJU2, GALNT15, GDI2, AFF1, AASDHPPT, MIPEP, TAS2R7, FAR1, IDO1, PCDHA4, IFNA2, TAS2R39, KRCC1,
FCER1A, TRIM48, EZHIP, AKR1C4, PHF20L1, DTWD1, OR6K6, MIER3, MDFIC2, ADAMDEC1, GLRX5, ATF7, SSU72L5, GMNC, GABRG1, TMEM202, RPF2, KRTAP13-2, OR8G1, DEFB108B, BMP6, ABCB5, ATP6V1G3, CLTA, FASLG,
RGS1, DEFB113, HLA-G, IFNA13, SPTSSA, ELMO2, IARS1, PHF24, ERCC5, GBP7, DMTF1, RBMXL2, SERP1, RGS21, PCDHGA5, COL21A1, ZDHHC2, SSR3, MREG, FIP1L1, OR2M2, PCDHGB5, TRPS1, KRTAP13-3, CREBRF,
NEUROD6, KLRC4-KLRK1, LRRC3B, UGT2A3, LYRM7, IFNA6, FOXG1, PRKAR1A, TNFSF13B, MRPL50, SPDYE3, GPRC5D, ANO5, NREP, GNAT3, ATP6V0D2, HEMK2, ASB11, OCIAD1, FAM240A, TSFM, MARCHF7, COL4A6, SLC9B2, SNX2,
TRIM39, DYNC2LI1, AMELX, OR5A2, SAMD9, TMEM154, LTBP1, SELENOI, SMPDL3B, RGPD4, GCNT1, SCG5, MNAT1, MAGED1, OR1E1, EPCAM, ANKS4B, SUGCT, CTNNBL1, MSI2, SLITRK6, SRD5A3, LMOD3, PXYLP1, PFKM,
ACSL3, KRTAP19-6, OR4D6, RYBP, IMPG2, SUMO4, SLCO1B3-SLCO1B7, IER3, ARSH, GOLGA8B, RNF7, OR5A1, OR5M3, ZNF205, KIF2C, OR5K1, TSR2, TCEAL6, BCHE, F9, ZNF221, ZNF396, DTNA, KLHL8, HEXB,
IPCEF1, ART4, CFI, ARHGAP11B, BORCS7, MYOCOS, GPD1L, FZD6, PCDHGB4, TUBAL3, MBTPS2, WDPCP, MPG, OR52N4, ALDH1L1, CYP4A22, METAP2, OR8G3, ZDHHC23, SPATA31A5, SPATA31A6, TMEM87A, LRRTM4, DYNLT5, TIPARP,
DRC8, TGIF2LX, KIN, HAO1, GPHB5, NEBL, ZNF705G, KNSTRN, CPLX4, GPX3, OPN3, FIBIN, GABPA, DUSP12, APELA, OR5AK2, CRIPTO3, CDH20, GZMK, OR10G4, ARL14EPL, PCDHB4, NOTO, THSD1, WASHC4,
TYRO3, A1CF, GRAMD2B, TCEAL1, TAS2R10, REG4, GPR33, PAN3, ZFAND6, ANKRD37, LYVE1, MAGEB18, BUB1B-PAK6, OR1C1, KLF7, OR2M3, HUWE1, KRTAP19-3, HEBP1, COL19A1, ANKRD30B, ODAM, A4GNT, ERC2, RNF26,
UTS2, SHROOM3, PLCB1, MARS2, ATCAY, MSRA, DERL1, SPINK13, EOLA1, PMP2, SCN10A, TSPAN19, FAM13B, RNF43, COLEC10, GPX6, OR10H3, TAFA2, LINC02893, NPFFR2, ZFP1, SNRPN, NOL6, ZBTB8A, ALG14,
CD55, DSPP, YWHAQ, PTCHD4, GPR34, CPAMD8, BCKDHB, GRIK5, BSPH1, KLHL6, PHYHD1, CACNB3, BIRC5, SPESP1, IL22RA2, PIWIL3, PRDM7, SPATA21, FKBPL, FAM246B, IFNA4, IFNA14, FEM1C, LYRM9, OR10C1,
NLE1, GIMAP2, SLC6A4, ZNF251, CDH17, TRAF1, TATDN3, P2RY10, SCN3A, NFKBIZ, RSBN1L, HTR1E, ZDHHC21, ABHD12B, ANKRD55, KCNH7, PIGR, PLA2G4C, PIAS4, AKAP14, KLK14, EP300, ZNF397, TEKTL1, TSBP1,
LRRTM3, PGCKA1, SYPL2, SLC6A16, SLC25A38, TIMM9, KIAA0586, CFB, DNAH10, ZNF224, C1QTNF1, ANAPC16, ARF1, RECK, TRIM36, GTF3C6, PSMB2, CDCA4, SST, TMEM126A, OR5B12, TAS2R42, APOL6, GARIN1B, CDKAL1,
POT1, PREX2, ZC3H8, OR8D4, KLB, COL14A1, RASGRP3, DGKH, SLC5A12, HBP1, FBXW10B, ZRSR2, SH3BGRL, HMGN5, NXPE4, RPAP3, CEP44, FBXO8, MMP2, CHL1, TRAPPC3L, KIF14, GLIPR1L1, LILRB1, CHRNB3,
FOXP1, SLC1A4, PRPF4, CDC26, OR52J3, VEGFD, RNF215, ACBD5, NYAP2, AMHR2, SNX7, ZNF554, RPL15, OMG, SLC16A7, ZAR1, UFM1, SEMA3A, PDE6G, DOP1A, ANTXRL, OR2T5, CEP41, SAP18, FANCG,
OOSP4A, TAAR6, TRUB1, NLRP4, UBE2D2, RNF128, CHD1L, OR56B4, BRIP1, POPDC3, JADE3, CFH, BZW1, GOLGA1, ZNF595, VCPKMT, MMAA, AHSP, GNG2, ERMARD, DYNLT2, LALBA, KIR2DS2, UBE2L5, MCF2,
TAFA3, MMP12, PGAP1, XAGE2, SNRNP35, HBQ1, EBLN2, CLDN20, REXO5, FGF7, NUBP2, CLEC3A, TIA1, PTCRA, ZNF213, MTERF3, CDK7, TXLNB, LRRC9, MYOT, PRPF38B, SEMA6A, LUC7L2, PTTG1, CD84,
ANXA7, LGALS1, ARPP21, SLC2A11, TAL2, LRRD1, SPATA31G1, NENF, LRR1, CER1, NR5A2, CYP3A43, COL15A1, DMRTA1, DUXB, PNLIPRP3, ZNF614, MYOF, OR6C2, NIPSNAP3A, FAM8A1, TRIM68, TMIGD1, SLC2A3, CYB5B,
ST6GALNAC5, ZPLD1, HAPLN1, CRLF3, EIF4EBP2, ENPP6, PSMC6, CYP3A4, OR8J2, WDR44, RPGRIP1L, DCX, GSTA2, TMEM222, SNAPC3, PCDH20, DUSP19, METTL9, MYEOV, STXBP5L, STRADB, IFNA10, DMXL1, SLITRK1, RAB19,
TAS2R20, IL12B, ZNF234, NPEPPS, CFAP221, PCDHA8, GGPS1, POP5, RFPL4A, CLEC2D, GLB1L3, PCDHGA2, TBL1X, SPINK1, GP2, NECAP1, COPS2, AOC2, RHOBTB1, ISY1-RAB43, LRRC39, SLC71A2, COL10A1, CNTN6, CAVIN4,
DDX59-AS1, LPL, RPS21, DGUOK, HTATIP2, SPANXA2, OS9, TRMT11, SPX, NDUFAF1, KRTAP20-2, GARIN1A, MYH8, KCTD9, PCDHGC3, TMPRSS2, TERB2, SMC6, RASSF9, PKIA, DMD, OR10W1, URAD, LILRA1, SLC18B1,
CNPY3, LRTM3, FGA, CEP89, ZNF548, TCAF1, NR2F2, MINAR2, PCDHGC4, LEFTY1, SENP8, OR4L1, FAM240B, JAKMIP2, DEFB127, MLANA, ROS1, SPINT4, STX4, SMLR1, SRPRB, ANXA3, OR7D4, CLCA2, TMEM63B,
SERPINA9, ASB17, KRTAP9-4, COQ10B, PCDHGA9, PTPRQ, PBOV1, CDH11, SARS1, HSCB, RAB33B, CHORDC1, CFAP68, PLG, TMEM207, WHAMM, PRAMEF12, CLDN25, ABCG1, PCDHB1, APOH, ADPRH, RPAIN, OGFOD2, TFB1M,
SEC24C, MMP8, LIPM, AP3S1, HHAT, PRDX5, ZNF674, ZNF547, KCNJ6, PNRC1, RNF111, OR2J3, GLYATL2, MBOAT4, DCP2, ZNF175, UQCRC2, PLEKHM2, ZNF682, TRAPPC12, OR5D3, TSNAX-DT, FBXO34, AICDA, CASP12,
A2M, HECTD2, IMPACT, RBM28, FXR1, ZFYVE1, PCDHGB2, GEN1, MITD1, ABI3BP, UGT2B11, GTF2E2, EIF2B5, BPHL, IFNW1, JPT1, ARID5B, OR5D14, SRBD1, DTX3L, C3AR1, FUT4, PIWIL4, OR5I1, CD4,
SPICP3, CALCRL, ERLN, TRIM51, TNPO1, WDR18, TBX5, ASMT, TARS2, MYO16, MAGEA12, CSAG1, RARS1, OR5B17, TGFB2, DEFB119, SORBS2, LIPF, DNASE2B, STATH, OR52N5, PCDHB16, TMPRSS11B, LY6G6F-LY6G6D, ZBTB1,
PPIG, OR6C1, NCF2, LRRTM1, OR10J1, FBF1, NAMPT, OR10AG1, PLSCR2, UCHL1, GABRR3, UBXN4, CBLL1, ZNF813, ATXN1L, SHQ1, SMPX, KRTAP4-5, POU6F2, ACTN2, CABLES1, KMO, PALS2, IGLL1, GLYATL3,
TRAT1, DRD3, RAB40AL, CATSPERB, ZNF670, IL9, KLHL5, TPO, FSHB, OTP, RPS6KA6, OR8H3, ALKBH7, ADCK1, SH3RF2, CEP63, HFE, CACYBP, SBDS, GRXCR1, SLC34A2, SDF2L1, GNAO1, SLC38A1, TAAR1,
MORF4L2, SOD3, NDP, CRIPT, KCTD3, GRID2, YAE1, GMCL2, LY75-CD302, EDA, ICOS, CHMP7, PDE6H, NGLY1, ZNF189, OR6B1, OR5AR1, FERRY3, ITFG1, MPP7, PATE3, APBB1IP, OR6A2, UNC50, PCSK2,
USH2A, ATXN3L, ETDB, NFILZ, NCK2, SLC40A1, ARMC8, NTMT2, CATSPERG, TLE2, USP53, GRIA1, GTF3C1, KATNIP, PIMREG, TFAP2D, PKIG, AADAC, COG6, SAMD7, ANGPTL3, CCDC182, ZNF302, SCGB2B2, FUT5,
MYOZ2, CEACAM18, SLC7A8, GAPT, FUNDC1, SLCO5A1, MOCS2, ACCSL, SPAG1, AMY2B, SUCO, UBTFL1, PMPCB, CFAP299, NPIPB11, TMEM132E, LYZ, NPIPB12, OVCH2, CD300LG, SNTG1, KLRB1, OR8G5, TAS2R50, BPNT1,
OR4C45, RAB14, TRHDE, TTC14, ATP12A, ATP6V1G2, FRMD4A, SPATA31A1, SPATA31A7, FBXO25, PFKP, SLC11A1, DUSP11, CXCL10, F8, TRIQK, MMP19, USP30, DPP10, SPDYA, TCP11L2, SPACA6, FHIP2A, EIF3E, CYP2A13,
AQP10, CREB5, IQCF1, AOX1, TGIF2LY, OR2H2, OR4A47, TMED7-TICAM2, IL36RN, MAB21L3, TCEAL4, OTOL1, RBL1, MC2R, CD53, SGK3, CFAP141, OR6C74, OR4M2B, BTN3A2, METTL21C, MAP1LC3B2, CC2D2B, OR56A5, SPC25,
AGGF1, OR4C6, SLC9C2, TM9SF4, OR2D3, CHAC2, DNM3, GFRA1, OR10A7, OR4D11, COL28A1, SMG8, SPATA31D4, SPATA31D3, H2BC15, AKR1C1, ADAM18, VIPR1, CD226, GTF2I, LRP12, DORIP1, MACIR, SERPINB13, TAAR9,
OR10H2, PPY, CFC1, PNLIP, SLC35F4, DGKB, FAM90A19, NMS, HLA-E, CTNNA2, ASB18, RBM41, HOXD11, PNKD, MALRD1, POSTN, EPG5, CTIF, ZDHHC1, GIMD1, MFF, LCN15, RPP14, HTD2, AGR3,
OR6C70, MAPK6, MB, PTPMT1, PLGLB1, RTL3, COX17, TTC8, ACAD11, LMNTD1, ARK2N, CRYZ, TYW3, RGS18, TBX22, ABCE1, PACRGL, HTR2B, SLPI, SLC22A10, NHLH2, MAGED2, OR6K3, RGL4, HOMER2,
PCDHA3, FAM228A, POLR1A, PTCD3, PRCP, RARB, NXF2B, OR5D16, SMARCAL1, ARMCX1, OR10Z1, TLE3, DKC1, ESR2, SUGT1, GLYATL1B, PSMD4, ENTHD1, NPRL3, BLK, PRAMEF5, HADHB, HTR2A, IGSF1, SEC24A,
ZKSCAN2, MYH2, ZBED6, ZC3H11A, RNGTT, CWF19L2, CLEC2A, SPDYE11, SPDYE17, SPDYE12, MSRB2, TMEM237, DUT, TM4SF1, MYRIP, KAZN, SCOC, ZUP1, LRRIQ1, PELI2, TM4SF18, INTS7, DTL, KIF16B, RFTN2,
GRXCR2, MYH10, KRTAP19-7, SMAD1, SLC39A14, NRGN, PAX5, SPINK5, TDRD3, CHIA, OR4C13, PCDHA5, GSTA1, PYDC2, KERA, SEMA6D, LRRC37A2, BRMS1L, OR6P1, IL15, FABP9, GABRG2, SCYGR6, KHDRBS2, WFDC10A,
GTPBP8, KRTAP19-1, ARL8B, IFT43, OR2F2, NDUFB3, HYCC2, MASP1, GNG11, EXOC6, OR4K1, ZFP2, PIGB, PSMF1, PIGC, LDHC, IFI27L2, POLR1E, MAGEA9, SFTPA2, OR2T11, ZNF776, KLHL28, OR5M1, BRINP2,
OR8J3, DNAH5, PEX14, ZNF33A, GARIN2, POLR2D, CTXN3, LCOR, LSG1, AGBL3, SCAF1, SLITRK5, OIT3, DCAF11, ASH2L, ZFC3H1, NUP107, ABI1, ERVV-2, ANKLE1, BABAM1, GTPBP2, ZNF208, DNM1L, GMEB1,
IZUMO2, SRARP, RANBP3L, OAS1, PPP1R16B, RAB32, TEKT5, SEPTIN14, PCDHGA4, OR7A17, TRO, DPT, OR1J4, PCYT1B, KAT14, SMCP, ASB5, ZNF766, RASIP1, ANGPT1, CCDC159, DMAP1, ELMOD3, GPR6, LMO1,
LRIT3, METTL22, MTFP1, RXRG, JPH4, SLC26A2, CPA5, TAF7L, ATP1B3, CFHR1, NUFIP1, GPALPP1, FABP7, WDR75, SLC6A2, LRRC72, ZNF581, ZNF580, RAB6C, HMG20A, OXSM, TTC17, MARCKS, RIMOC1, TAF6L,
GCNT2, TLR10, TAF5, PLK2, PCNX4, ABCB4, OPRPN, MOBP, WNT2, VPS25, ZNF43, IPO11, DDI2, DNAJC16, CASP9, EXOG, NPIPB6, ADAM28, INPP4A, KLHL10, H2AC25, PTPRF, RNASEL, DDX19A, SGCZ,
ADAMTS19, ACTL8, ZNF268, CTSH, SNX9, HNF1A, MAPK4, CTSO, LHFPL2, SLC71A1, BASP1, DGKQ, IDUA, GBP4, IL13RA1, UTP4, PSMD14, RPS6KA1, ANAPC5, SLC22A16, NR2F1, KPNA2, LYZL4, KRT31, MYADM,
RPS29, ZNF331, PRMT2, OR13F1, SLC35A1, NUF2, GJA10, CTSV, ATP10B, TTC39C, PRRX2, LIMS3, GRM8, FUT2, CNEP1R1, PHF3, OR2A25, ABCG8, RPTN, SLC7A13, HJV, RMND1, OR13C3, OR4C46, SCN9A,
CD33, TRAF3IP2, CLASRP, MAP3K4, CLN5, FBXO28, PCDHGA11, KIDINS220, KLHL9, TMOD3, MRPL48, CD163L1, ADAMTSL4, NUDT5, CDC123, GPATCH2, VAMP8, GGCX, CCDC157, LOC100996750, H2AC4, BAK1, SLF1, TMPRSS15, NBPF4,
CPNE8, SLC6A18, MAGEA11, SYCP3, TRIM6-TRIM34, ADH1B, CAPNS1, ANP32A, VCAM1, CD40LG, TCL1A, PSKH2, CELF2, DUSP22, GPR87, OR8S1, AQR, PTPRU, ADH1A, AMBP, XPA, TNK1, LDB2, FHIP2B, LAMB4,
MS4A7, MS4A14, SMIM42, AKNA, KIAA0408, LYZL1, IL1RAPL1, TRMT61B, ATAD2, CD2, PHYHIPL, PFKFB2, TRIM2, FOXD3, CNOT10, METTL25, UTP15, OR4C5, CFAP91, SCYGR10, ZNF420, NLRP1, TASL, SPMIP4, CCDC124,
PM20D2, SLC25A28, CYP3A7-CYP3A51P, ASB7, UBE2L6, GOLGA6C, CERS4, LPXN, NDUFAF5, GEMIN2, RACGAP1, PAPOLG, FOXN3, SESN2, ANXA13, TBPL1, ZBTB38, STAMBP, FGFBP2, DNAJB14, DOLPP1, BRIX1, OR9G4, ZNF280A, UBN1,
COL4A5, PTPRC, SERPINB11, AIDA, PDE7B, ERAP2, FBXO27, SLC39A13, ZFX, TIGD3, TBATA, LCE4A, C1QBP, ARFIP1, GPX8, PIK3CA, POLR3G, ADAMTSL1, LANCL3, DPEP2, PRB3, NEB, SMAD4, PCDHB3, GK3,
PTGFRN, THEMIS, KLHDC1, OR5P3, PTPRZ1, COQ5, OR13D1, NECTIN3, RIDA, BSCL2, ARMCX5, GPR171, RAB39B, YAP1, RRAS2, OR2AJ1, KRT222, AP2B1, ZEB1, OR8K1, BANP, PRH1, SMIM10L1, TAS2R14, NECTIN4,
GPR150, SWI5, ZDHHC20, VAPB, CEPT1, GXYLT2, COA4, OR2J2, RAP1A, LRRC17, ASF1A, CD44, CALD1, EFNA5, ZNF677, ICE1, GADD45A, LGI1, NAB1, PLD3, NEUROD4, CCDC186, CUL1, ZBTB35, SULT1E1,
IL37, PSMD9, SERPINB10, NDUFV2, ABHD16B, ASB9, COPS3, ITGBL1, FBP1, TCERG1, SLC12A3, MRLN, ERGIC2, H2BN1, NMBR, VTA1, SLC36A1, SPDYE13, TAGLN3, TRIM49, BNIP2, LRRC8C, TRIM26, FSIP2, GYPC,
RFPL4AL1, AKAP7, TSPY10, PAPPA, CCDC116, WWP1, OLFML3, DPP8, CYP1A2, H2AZ2, SUDS3, RBM7, CCDC68, LEMD3, HEPACAM2, ANKRD1, SSX2B, NOPCHAP1, TMEM138, CCDC54, KRTAP6-2, HLA-B, ZNF8, KRTAP9-8, KCNA10,
CMTM6, ANKUB1, TAF11L2, PIAS1, ZNF354C, SLC25A52, PDPK1, BHLHE41, MRPL44, THADA, EBLN1, AP5S1, OR51I2, CALHM4, OR2T7, IFRD1, ERP29, F5, EVI5, GDPD4, ALDH1A1, CCDC7, IZUMO1, IL13RA2, OR8D2,
MAML1, SFT2D1, RHEX, OR2W3, KIAA0232, PRR27, MS4A8, CPNE4, POLR2K, GPR42, DDX53, TMEM151B, SF3B3, COG4, GZMH, VGLL1, NKIRAS2, BAZ2B, SPATA7, PLPPR2, MADD, DDX52, CRADD, SLC10A2, KLF5,
CGNL1, RNASEH2B, EFCAB13, PCDHGA3, RPA3, GBA3, CCDC126, PRAMEF9, MYT1L, RBIS, GCM1, FAM170B, KRT24, DYNLT3, TRIM39-RPP21, TSG101, ABCB8, OLIG1, TNFSF13, DNALI1, RASAL2, CDC16, YIPF5, PANX3, EXT2,
POTEB, LCA5, ST18, MORN4, SDHC, HADH, MACC1, SACM1L, ADAMTS6, NPIPA5, NFIA, CHCHD2, ZNF562, TRMU, UBE3D, JADE1, OR8A1, CNTNAP5, MRPL39, JCAD, TOP2A, OR13C8, RASSF3, HTR3E, SELENOF,
RIOK3, ABCC2, ARHGEF5, AIM2, GNPDA1, VCF1, DAPK2, PPP1R1C, PKD2L2, PHLDA2, MBD4, BCAS4, RIOX2, ADRA1B, NEO1, OR56A1, OR14I1, IMMP1L, SPRR2D, ARHGAP19, PRRC2C, TINAG, COA6, CNTD1, COA3,
L3MBTL3, SYT4, KRTAP9-3, THG1L, UMPS, RASSF4, SLC25A12, METAP1D, MAGEA2B, CBLIF, CASR, MDH2, EXD1, ZNF417, G6PC1, RPAP2, IBSP, TGM5, AMY2A, NSRP1, PSMC2, NOP56, MDFIC, PRKCG, TCEAL7,
TBCEL, FKBP7, PGAM4, BAG3, GJB5, MAGEB16, FAM114A1, MYOM1, SPINK6, ITLN1, TRAPPC8, CBLN2, CLEC1B, TCOF1, CCDC180, GABRR2, SPATA6L, URGCP-MRPS24, ALKBH8, NOX1, ZNF623, SPANXB1, ZC3H11B, POTEG, TAF1D,
MED17, TOGARAM2, CSF2RB, SCGB1A1, ATG12, IFNB1, SREK1, CWF19L1, SRPX2, SERPINA2, TMEM144, JCHAIN, VSIG2, H2BC11, RPL22L1, ERI1, PPP1R17, FABP2, ABCB11, NSUN3, DHFR2, OR5V1, FASTKD3, EXOSC2, RABL2A,
OGFOD1, RNF150, HSPA14, MSANTD7, SERPINB8, ETS1, COLGALT1, VMP1, TAFA1, DEFA1B, DEFA3, DEFA1, ZNF83, KRTAP13-4, XCL2, SERTM2, HRNR, EXOC1, DMBT1, ACTL7A, THOP1, OR10S1, PITX2, OR2F1, OMD,
FAM178B, ABCC11, KDELR2, SAXO4, ATP5F1C, PON2, NF2, RPS3, LHX8, CPB2, COLEC11, CAPN13, TAS2R38, METTL14, FSCB, FAM228B, SF3B6, MEN1, LPGAT1, OR13C5, PSMD11, SLC1A3, ITPRID1, TET1, MPZL1,
KRTAP10-12, TAS2R8, NUP35, ARL10, DEFB106A, OR5K2, KCNIP4, SPRY2, BBS12, CLVS2, H2BC13, EPB41L1, LOXL2, FBXW10, KIR3DL3, OR2B6, LYPD6, NLRP5, SLC19A1, TUSC3, CA3, TAS2R3, TAF1B, SEC61A1, PTPN2,
SPEM1, KNL1, LRRC46, PIWIL2, POLR3F, MRPS27, SESN3, KDM1A, TEX46, INHBE, SENP6, ZNF34, LIN37, NAIP, SNRNP200, FAM32A, AGO1, KRTAP19-5, ZSWIM2, UNCX, DSG4, COA5, SPATA18, ZSCAN2, ZNF17,
OR4F15, LMOD2, PCDHGA6, DCUN1D1, TRIM60, TRIM69, TSLP, OR1L1, FOLR3, SUV39H1, CCDC148, CLEC17A, EFCAB8, RAVER2, CHAF1A, PABPC5, POF1B, PCDHGA12, PCDHA10, PF4V1, RAB42, PROX2, ZNF85, MUL1, SPATS2,
FBLN1, TEX53, MMAB, ZFP69B, FLACC1, MRPS21, MORF4L1, CYB5R2, TMEM140, TMEM236, OR52R1, UGT1A7, CCR5, HEPN1, RNF31, TTC23L, TNMD, IL34, ASAH2, ZNF800, MTMR1, GSDMC, TMED7, GFRAL, FRG2C,
PAK4, PLGLB2, RALYL, DDR1, GNRH2, RXFP1, KLHL4, FOLH1, SPATA9, AVEN, NPRL2, CLEC6A, TXNDC15, CD200, GP5, UBL7, RAB27B, SRPK2, BTN3A1, MICU1, SOS1, GPR107, NXF1, ADGRL3, PPP3R1,
TMSB4X, SAA4, AK9, MRPS33, APEX2, AHNAK, POU3F4, TMEM25, GAR1, APOL3, MVK, PDSS2, MED30, PRR9, DDX59, MICAL2, MAP4K4, EMB, EIF4H, SMR3B, CASP7, NAALADL2, OR8H1, HIPK3, MASTL,
GJA1, RHOXF1, SETSIP, MAPRE1, FSIP1, TMEM179, ADH1C, INIP, PHF14, KGD4, ST8SIA5, TMEM260, CCDC66, G2E3, POP7, CLDN24, SLTM, DAPK1, CACNA1F, OR10A5, ANGPT2, XRCC4, NIPAL4, PPM1B

Gene set: ONECUT1
one cut homeobox 1. This gene encodes a member of the Cut homeobox family of transcription factors. Expression of the encoded protein is enriched in the liver, where it stimulates transcription of liver-expressed genes, and antagonizes glucocorticoid-stimulated gene transcription. This gene may influence a variety of cellular processes including glucose metabolism, cell cycle regulation, and it may also be associated with cancer. Alternative splicing results in multiple transcript variants. [provided by RefSeq, Dec 2012] (NCBI Entrez Gene Database, 3175)
Link: https://ncbi.nlm.nih.gov/gene/3175
